Organism: Caenorhabditis elegans
Source: Alliance of Genome Resources disease annotations
Evidence codes: IEA electronic annotation

Associated genes (4):
- tyr-1 (Putative tyrosinase-like protein tyr-1): implicated via orthology, IEA based on TYR (Hsa)
- tyr-2 (ShKT domain-containing protein): implicated via orthology, IEA based on TYR (Hsa)
- tyr-3 (Putative tyrosinase-like protein tyr-3): implicated via orthology, IEA based on TYR (Hsa)
- tyr-5 (Tyrosinase copper-binding domain-containing protein): implicated via orthology, IEA based on TYR (Hsa)

Further genes annotated to more specific terms (1):
- hlh-30 (Helix-loop-helix protein 30)

Disease: ocular albinism 1
An eye disease that is characterized by reduced pigmentation of the iris and the resulting impairment of visual acuity without significantly affecting the color of skin or hair and has material basis in mutation in the GPR143 gene that encodes segments of the melanosomes that stores melanin.
Identifier: DOID:0050633
Synonyms: Nettleship-Falls type ocular albinism; OA1; ocular albinism; Ocular Albinism Type 1; ocular albinism type I
Parent terms: is a Albinism
Child terms with annotated genes: ocular albinism with sensorineural deafness (1)
